# thiamine pyrophosphate transmembrane transporter activity

Organism: Mus musculus
Source: Gene Ontology annotations
Aspect: molecular function
Evidence codes: IBA biological aspect of ancestor; IDA direct assay; IEA electronic annotation; ISO sequence orthology; ISS sequence or structural similarity

Enables the transfer of thiamine pyrophosphate a substance from one side of a membrane to the other.

Genes annotated directly (2):
- Slc25a19 (solute carrier family 25 (mitochondrial thiamine pyrophosphate carrier), member 19): enables, IDA (part of thiamine diphosphate biosynthetic process; occurs in mitochondrial inner membrane; has target end location mitochondrial matrix) PMID:17035501; ISS; IBA; IEA; 1 more
- Slc44a4 (solute carrier family 44, member 4): enables, IDA PMID:24379411; IBA; IEA; ISO

Identifier: GO:0090422
Synonyms: thiamine diphosphate transporter activity
Parent terms: is a thiamine transmembrane transporter activity; is a organophosphate ester transmembrane transporter activity; is a quaternary ammonium group transmembrane transporter activity
